PNCK (Homo sapiens): relations recorded in curated interaction databases

PNCK interacts with EPHA4 (IntAct) [PMID 31413325]; PTPN11 (IntAct/BioGRID) [PMID 27229929].